# skin atrophy

Organism: Homo sapiens
Source: Harmonizome dataset DISEASES Text-mining Gene-Disease Association Evidence Scores
Set type: disease
Association: gene-disease associations from automated text-mining of biomedical literature
Measurement: association by text-mining

Genes (65):
FERMT1, KL, EBP, HAS3, RPL13, HAS2, HYAL2, EIF4A1, IAPP, CTC1, RALA, LMNA, NR3C1, HBEGF, CABIN1, FGF23, MFAP2, CLEC2A, APP, CD44, PRSS8, SLC34A1, POU2AF1, HYAL1, MBTPS2,
SDCBP, SPAM1, TRPV5, NFAT5, ADH5, COL1A1, HARS1, FBLIM1, WRN, KRT15, COL17A1, MBTPS1, TIMP3, ST14, LMNB1, PORCN, COL3A1, PAK1, SPHK1, TIMP2, ELN, SNRNP70, MMP11, IRF3, HSD11B1,
HEXB, ADAM10, ABCC1, ADAM17, TGFB3, IKBKG, CYP27B1, VDR, TAT, FBN1, TIMP1, F12, FLG, COL7A1, MPIG6B
